Organism: Macaca mulatta
Source: Gene Ontology annotations
Aspect: biological process
Evidence codes: IEA electronic annotation

Genes annotated directly (3):
- EDN1 (endothelin 1): involved in, IEA
- EDNRA (endothelin receptor type A): involved in, IEA
- SLC1A1 (solute carrier family 1 member 1): involved in, IEA

GO term: response to amphetamine
Any process that results in a change in state or activity of a cell or an organism (in terms of movement, secretion, enzyme production, gene expression, etc.) as a result of an amphetamine stimulus. Amphetamines consist of a group of compounds related to alpha-methylphenethylamine.
Identifier: GO:0001975
Parent terms: is a response to amine
